Stage III Colon Cancer AJCC v8
Homo sapiens, DisGeNET, all sources

UMLS: C4525124
Class: Neoplastic Process

Score below 0.1, mostly text-mined (42):
KRAS, BRAF, TP53, CEACAM5, TYMS, DPYD, MTHFR, PIK3CA, ABO, APC, BAX, CAST, CD44, CDO1, CDX2, CEACAM3, CEACAM7, GPC1, GUCY2C, IGF1R, CXCL8, KCNQ1, MRC1, MRE11, PSG2,
CXCL12, SOX2, SPP1, TGFB1, VEGFA, VEGFC, CXCR4, PROM1, SASH1, FOXP3, CHPT1, CEMIP, DHDDS, PPP1R2C, MACROD2, MIR149, MIR4772
